Organism: Homo sapiens
Source: DIANA-TarBase v9 (part 4 of 4)

Targets supported by HITS-CLIP, PAR-CLIP, qCLASH, continued:
MAP2K3, MAP3K1, MAP4K3, MAPK1, MAPKAPK5, MARS1, MAST2, MAT2A, MAT2B, MBD2, MCM3AP, MCTP1, MED12, MED13, METTL14, MEX3A, MGAT4B, MIA3, MIDN, MIGA1, MINDY2, MINK1, MKNK2, MMD, MNT,
MOSPD3, MRPS9, MT-ATP8, MT-CO2, MT-CO3, MT-CYB, MT-ND1, MT-ND2, MT-ND3, MT-ND4, MT-ND4L, MT-ND5, MTCH2, MTCL1, MTDH, MTHFD1, MTMR14, MTMR4, MYCBP2, MYO5A, MYOF, NAA15, NARS1, NCAPD2, NCBP1,
NCKAP1, NDFIP2, NEO1, NF1, NFAT5, NFE2L1, NFKB2, NHERF1, NHSL3, NIBAN2, NKAP, NOC3L, NOLC1, NOS1AP, NPC1, NPHP3, NRAS, NRDC, NSA2, NUFIP2, NUP153, NUP155, NUP214, ORAI3, OSBP,
OTUD6B, OXA1L, P3H1, PABPC1, PABPC4, PAF1, PAICS, PALM2AKAP2, PANK3, PAPOLA, PAPPA, PARD3, PATL1, PBX3, PDLIM5, PDS5A, PDSS1, PEDS1-UBE2V1, PGAP6, PGS1, PHAF1, PHF1, PHF19, PHLDA3, PHLPP1,
PIAS1, PICALM, PIGU, PITPNA, PKD2, PLCG2, PLEKHM2, PLK2, PLK3, PLXND1, PM20D2, PMPCA, PNPLA2, PNPO, POLE, POLR1B, POLR2D, POLR2G, POMT2, POU2F1, PPFIA1, PPP1CC, PPP1R12A, PPP1R8, PPP2CB,
PPP2R1B, PPP3CA, PPP3CC, PPP4R3A, PPP4R3B, PRC1, PRDM4, PREB, PRKAG2, PRKDC, PRMT5, PRTG, PSMB2, PSME4, PTBP3, PTPN11, PTPRG, PUS7L, PXN, QARS1, QSER1, RAB35, RAB3GAP2, RAB40C, RAD23B,
RALGAPA2, RAPGEF1, RAPGEF2, RBM26, RBM39, RBM4B, RBMS1, RBMS2, RBPMS, RCC2, RCOR1, REEP3, RELCH, REV3L, REXO1, RHOBTB3, RIC1, RICTOR, RIOK3, RMP24, RNF115, RNF213, ROCK2, RPL14, RPL8,
RPLP0, RPN2, RPS6, RPS6KB1, RPS6KB2, RPS6KC1, RRAS2, RRM1, RSBN1L, SAFB, SAMTOR, SBF2, SCAMP3, SCD, SDHA, SEC24C, SEC61A1, SEC62, SECISBP2, SEMA4C, SEPTIN9, SERBP1, SERINC3, SETDB1, SF3B1,
SFSWAP, SFT2D2, SGK1, SHKBP1, SIK1, SKP2, SLAIN2, SLC10A7, SLC16A3, SLC19A2, SLC25A13, SLC25A24, SLC25A6, SLC30A6, SLC30A7, SLC35F5, SLC38A2, SLC49A4, SLC4A7, SLC75A1, SLC7A5, SLMAP, SMAD3, SMAD7, SMARCC2,
SMCHD1, SMCR8, SMG1, SMG5, SMPD4, SMYD5, SNF8, SNX5, SNX6, SOCS1, SOX9, SP1, SPNS1, SPPL2A, SPRED1, SPRING1, SRF, SRGAP1, SRP68, SSBP3, SSH1, STRN, STT3B, SUZ12, TADA2B,
TATDN2, TCERG1, TET3, TGM2, THBS1, THUMPD3, TIMM17B, TJP1, TMEM115, TMEM161A, TMEM167A, TMEM178B, TMEM41A, TNFRSF1A, TNFSF9, TNIK, TNKS, TNPO1, TOP2B, TOX4, TPT1, TRANK1, TRAPPC1, TRIB1, TRIM8,
TRIP13, TRRAP, TSC2, TSC22D2, TSLIG3A, TTC17, TUBB4B, TUBGCP3, TXNDC5, TXNIP, TYRO3, UBE2K, UBE3C, UBE4B, UBN2, UBQLN1, UBR4, UBXN2B, USP10, USP12, USP47, USP5, USPL1, UTY, VAPB,
VCPIP1, VEZF1, VEZT, VHL, VIM, VMA21, VPS13B, VPS25, VPS26B, WBP4, WDR11, WDR45B, WDR46, WDR6, WDR77, WIPI2, WNK1, XPO7, YIPF3, YKT6, YWHAE, YWHAG, ZBTB37, ZBTB39, ZC3H3,
ZCCHC10, ZCCHC3, ZCCHC8, ZDHHC12, ZFAND3, ZFP36L1, ZFP91, ZFYVE26, ZNF12, ZNF275, ZNF367, ZNF493, ZNF646, ZNF791, ZRANB1, ZXDC, ZZEF1

Targets supported by HITS-CLIP, qCLASH (116):
RPS23, ENSG00000256861, PRODH, IRAK2, DYNC2H1, TP53RK, ENSG00000268400, ENSG00000285238, GPC4, RBM41, BRD8, GUCY1B1, CYTH2, MYBL1, SNX27, WDR59, GMPPB, HEBP1, CD34, TTC39A, DACH1, LRRK1, ARHGAP42, COA7, INPP5F,
POLA1, TFAM, EIF2S3, IDE, SIAE, BOD1L1, ENSG00000259529, PCMT1, EIF3CL, DYSF, GPN2, DOCK11, HNRNPA1, SLC26A6, SYAP1, RFK, PCF11, RAB2A, PRRX1, EIF3J, SLC35D1, TIMM29, WNT2B, IPMK, TLE1,
ZWILCH, NUP85, ADSS2, YBX1, CAPRIN1, ATP6V0D1, RIN1, RYR2, XPC, P2RX5-TAX1BP3, BTRC, SIM1, DHX36, CCDC85A, PGR, CDC123, ANKRD26, NEMP1, POU6F2, SEC23IP, EXT1, MRPL40, RBM14-RBM4, SLITRK5, ZNF653,
TRMT13, MARK1, OSBPL10, AKR1B1, CHORDC1, ACTRT3, NEK4, CACNA2D1, ACSS2, TBC1D25, FBXO32, TFCP2L1, PLEKHA7, NUP88, MARCKSL1, ROR1, UFM1, SLC35D2, CCT5, ACOX1, EDF1, PSAT1, ZC3HAV1L, GALNT4, LIF,
MOCOS, MATCAP2, DUSP6, B3GALNT2, ALG9, GOLGA2, BLTP3B, LRCH1, TMX2-CTNND1, LYPLA1, SPAST, NSUN2, RFC1, PCCA, ENSG00000255663, TPP2

Targets supported by PAR-CLIP (1857):
CALR, S1PR1, SNAP23, IFNLR1, PLEK, TBC1D5, PXT1, STYK1, CCN1, OR5K1, FAS, FAM241A, PDP2, CHD1L, TXNL1, NUDCD2, OAS2, GPRC5C, CX3CL1, NPR2, PRKD2, LCN2, PLP2, PEMT, CLPTM1L,
CIAPIN1, KRT19, EXD3, ABCA7, SLC60A2, TMEM184C, TADA3, DPCD, TNFSF14, MAPK3, MRPL49, ECHDC1, SPG7, RTTN, UBIAD1, KIFC3, NDUFA2, GPRIN1, CDCA5, PLK1, RAB3D, FBXW9, ZNF823, SOCS2, SELENOS,
B3GNT5, PEX7, ZC3HC1, PNPLA6, TIMM50, GUSB, ERO1B, CCDC86, MPEG1, SEMA3F, HS3ST6, STN1, SERPINB10, APCDD1L, PKN3, ATXN7-1, CLK3, METTL25B, CEP57, RASL11A, LACTB2, TCFL5, AKR7A2, CILP2, ZNF215,
PAK4, MAK16, CDKN2C, MSN, LIMD1, ZNF761, RBM44, ENHO, MTRNR2L1, TACR3, UPK3B, IFT43, MRPL3, SUCLG2, RNF122, PGGT1B, ATP10A, ORMDL3, FBXL3, QTRT1, CREB5, TAX1BP3, M6PR, PPARGC1A, POLI,
NECTIN3, SLC44A4, TEX264, TIMP2, CLCN2, PCSK9, MTMR11, MAP3K20, AAGAB, NAP1L4, LIN28B, TBX19, UNKL, RPN1, TUSC2, ZNF518A, FBXO6, SCN4A, ZNF559, KCNH2, FAM241B, SMTN, ZNF250, CLN5, FAM53C,
VCL, DHX37, BCCIP, RAB23, HDAC7, LYRM2, MTMR9, SLC45A3, VRTN, ZFP30, RNASEH2C, ZNF574, MRPS33, ENSG00000249590, HAUS5, C1QTNF1, TOP3B, VPS16, CCR1, RACK1, FABP3, FTCDNL1, MEAK7, TMEM39B, ADGRF4,
TBC1D31, YAE1, TRAF3, CDC42SE2, CLNK, ATP5MC2, HGS, WAS, NMNAT1, CHST11, GFI1, GTF3C5, CUL9, IQCE, HNF4G, SHPK, SELENOI, PHACTR2, SPMIP1, ZNF766, FADS1, DLX4, IFIT2, NAGS, CHURC1,
UBALD2, EVI2B, TIPRL, KAZN, SYNE3, RTEL1, CYTIP, TCP11L1, STAMBP, SLC1A5, CEP85, TAPBP, TTC22, IVD, ZNF621, CEP104, NOC4L, TARBP2, TXNL4A, PPP1CA, RXFP3, ARHGEF3, SLC9A5, USP18, ZNF718,
STK17A, ZNHIT1, CYSTM1, H3-5, SUCLA2, IMPDH2, FAH, LSM5, LTC4S, C1orf52, SNTB1, NUP37, ZNF138, VPS52, GM2A, NEK2, SMOX, RNF40, PUS1, HDGF, KLHL14, P4HB, TRNAU1AP, S100A5, SAMD5,
NAA11, ABRAXAS1, BARD1, CNKSR1, ZSCAN12, NDUFC2, RALB, MCTP2, BNC2, TMEM86B, PCTP, ANKRD23, KDM5D, G6PC3, GNAZ, ELAC2, TYW3, EXOC7, TNF, MAGEA12, NSDHL, CLCF1, TKT, CR2, EDC3,
CAMK2N2, METTL5, GPR179, INKA2, ZNF682, USP29, GPR174, H2AC6, SP100, TNFRSF18, RAB7A, ACADM, FPGS, SBF1, IDI1, SYTL3, RPA1, PMS2, TRPV1, COMMD10, ZNF695, SGCB, SLC15A4, VAMP7, PWP2,
ZNF726, SP140L, LNX2, IRAG2, ZBED3, TOR3A, EIF2AK2, LAMTOR4, WDR20, TLR9, TRIM13, SHFL, HOXD11, SLC9A3, TRIM29, NKIRAS2, PALD1, HSD17B8, CLDN12, PRAME, PPP3R1, DBF4B, IPPK, DUSP14, PNO1,
HNRNPH1, RASGRP3, CD80, KIF18B, F5, MARCHF2, TMEM156, MAD2L2, NDUFB7, CCDC43, UBXN2A, MRNIP, NUCLEOLIN, ATF7IP2, SACK1F, RIPK1, ERVMER34-1, TCF19, MLF2, CYP26B1, SYP, MFAP3, CABLES1, BCAT2, PIDD1,
BCL11A, PHKB, ERRFI1, OSGIN2, COX7C, IL2RB, PEX6, CFAP61, ITGB1, OXSM, RGCC, KIF26A, DLX1, PLEKHJ1, TLR10, KDF1, PDLIM1, H2BC13, ZFP90, GABPB1, CASP8AP2, RPF2, SLC25A21, ZNF717, HBS1L,
LRIF1, DEAF1, ICOSLG, GUCA1B, TNFSF12, NFXL1, MED21, BLOC1S2, KCNK15, FOLR2, RDH13, FTSJ1, MBLAC2, OSR2, HSPA1A, SLFN11, INPP5K, PRPF40B, URI1, TCF7L1, ADAM15, MECP2, AP3S1, PLEKHD1, SHCBP1,
FYTTD1, JAK3, EIF2B5, GOSR1, MMUT, FAM131A, ATF7-NPFF, PALM2, COQ7, ARHGEF10L, ZBTB22, SDF2L1, CD74, CACNB3, CBX3, GPR108, UFC1, NECAP2, PEX2, PI4K2B, TTC7A, ZNF722, DEDD2, THAP5, CAPN10,
MAFA, RPS4Y1, SP6, HARS2, GLRX, CACYBP, CYC1, SCIN, SRSF4, RPL13A, STRN3, SLAMF6, CCDC126, SUB1, SS18L1, METTL21A, ZNF230, PIGL, ZNF821, PPP5C, HOXB3, OARD1, TEX261, PPIL2, RPL6,
MEP1B, CREG1, SLC25A28, IFFO2, FDXR, NFE2, REEP4, CD63, INO80B, ZNF502, RAB15, STRIP1, NAMPT, KCTD1, GCC1, TNFRSF10C, KREMEN1, GIN1, NECTIN1, CAVIN1, NUDCD1, PUDP, POLD2, SLC52A2, CLN6,
NTSR1, ULK4, PPM1B, CEP290, ABHD15, ZNF395, TENT5A, S100A11, MID1, THEMIS2, WBP1L, TMEM258, RFC3, MROH6, CINP, NFKBIA, EIF1, SIGLEC14, DLX3, MON1A, PPT1, C2orf42, SNRPB2, NOP10, FIGNL1,
YJU2, NKX2-1, SORD, MAFF, GAR1, CIROP, FCRL1, AKAP19, RBM6, TRNP1, PTPN2, CAPZA2, RRM2B, CDPF1, CTTN, CDKN2AIP, NOP14, POLR3E, RUVBL2, GTSF1, GCLC, ADCY7, TWIST1, ATF5, RXRA,
UBE2D2, FIZ1, FEM1A, FCHSD1, FLI1, STAG2, ZNF573, TRAPPC3, ZNF44, CEP164, ATP13A3, KCNJ14, DIS3L2, CYREN, MPC2, CD55, ADGRG5, CTSF, PTER, RNASEK-C17orf49, SLC39A7, RNF185, WNT10B, MAP3K14, RIN3,
PIK3R2, FXR1, ALG5, ECT2L, TROAP, LDLRAD3, MYLK2, PTCH2, AP1S2, COL9A2, CREB3L4, WDR82, GPR82, FBXO5, KNOP1, LCA5, RGP1, MZB1, CDK10, ZFYVE27, MSL3, SYK, ALDH4A1, PDGFB, HSPA5,
TEKT5, PPIA, C1GALT1, SLAMF7, ZNF224, ELOC, KRABD2, JMJD1C, HDIP1, NR1D1, TSHZ1, H2AC4, C1orf115, SAPCD2, MAPKAPK2, HMGCR, ACTMAP, CCDC116, NOS3, SELENOP, TRAPPC6B, IFITM2, MCCC2, BTD, ZNF800,
TMEM50A, CCR7, CHST9, IRF6, GHR, LONRF3, ASAH2, WDR37, RUNX3, RNF187, SH2D3A, APOBEC3D, CXCL10, MRTO4, RB1, CALCOCO1, FOXL2, CHAC2, LARP6, USF1, UXT, SLC16A5, PRSS53, MIB1, TBC1D8,
FGF18, NOX5, CALHM2, CAV2, PMP22, DDX23, CNTRL, HTRA2, ZNF577, FXYD5, HYCC1, NAA40, ZNF850, RTN4, PLPP3, DAPP1, TUBA8, TNFAIP2, PSTPIP2, TPRN, SMO, NXN, PDK1, ZNF513, ISCU,
SLC25A12, ZNF699, CBFB, RNF135, ZNF773, PPIE, LBH, RTN4R, APBA3, PTPRH, INSIG2, TRDMT1, ZNF394, NQO2, MPP3, C1QTNF6, FBXO34, KLF13, CBY1, FAM131C, RNF111, ETFRF1, UNC93B1, PYCR3, ARHGEF5,
WHRN, UFSP2, NFKBID, LRRC40, HNRNPU, HAUS3, BASP1, TOP1, FAM218A, HDAC2, STAT2, SLC35A5, NAA60, KRI1, SURF6, TTK, ADAMTS18, NKX1-2, LSM6, ARMC6, CCDC90B, ARL8B, HSPB8, PRKCD, C21orf58,
DUSP28, CBARP, SETD7, MFGE8, DNAAF2, PATZ1, PPP2R2D, NSMF, TSSC4, PCMTD2, SCRT1, NDOR1, ZNF544, SNRK, INAVA, ENSG00000173366, ZNF614, ZNF550, ATF3, KBTBD4, RHOF, PCDHB5, TSPAN33, ZC3H18, CYP7B1,
SFPQ, DOHH, RNF6, RBM45, UTP15, IFIT3, CES2, IRF4, RCOR3, HES2, ENSG00000204422, NME4, ALG11, ETV5, COQ8B, TULP2, GALK2, CCNH, RPS28, TMPRSS3, GJA3, DONSON, PITX2, SARM1, GOSR2,
ZNF319, CCDC91, ISCA1, ITGA4, PRRX2, LYSMD2, SASS6, MAP7D2, IRF8, NGLY1, EFNA2, B3GALT6, LSM1, H3-3B, SDHC, IMP3, DHRS3, SLC37A4, TMLHE, PSPC1, IQCC, ZNF672, CMPK2, TRIM58, AK2,
UNC13D, KHDRBS1, GID4, TOR2A, EVX1, ADCK2, LMAN2L, N4BP1, VPS26C, MCRIP2, DLL4, TIMMDC1, SMDT1, ESPN, HSPA1B, ARL6IP4, NANOS1, CLDND1, RBPMS2, CREB1, ZNF586, MED4, ISYNA1, HEYL, MOB1B,
BYSL, POFUT2, ZNF185, CDK3, MACC1, VPS41, ARHGAP30, ZNF728, ATP1B1, RIPOR1, CRHR2, GADD45GIP1, PRKX, H2BC4, ARHGEF26, PIGV, KCNQ4, MAGEA3, MRPL37, EIF3H, RABEPK, PIERCE1, GOPC, RGS14, LEPROTL1,
HOXA7, PSMF1, IPO4, FYB2, SERPINA11, ST3GAL2, RAB39B, FSIP2, SDC1, LGALSL, PRDM11, PUS10, KCNH6, RGS19, NUAK2, TESK2, ZBTB1, MAPK13, PRPF3, RPL38, VGF, NOTUM, NEK1, POLR3F, METTL16,
RTL8A, ETV6, TIFA, CYP2U1, CLHC1, HEBP2, PBXIP1, TMF1, C18orf54, H4C15, FCRLA, SLC12A9, H2AC14, RPL37A, GRB2, SLC37A1, NAE1, INPP5D, TNNT1, ETV3, POLR2A, RNF229, ELF1, RUNX1, NDUFS4,
DDX10, ABHD14A, ZNF446, NR2E1, CARD8, SELPLG, ZNF432, HOXA3, RADX, SYNDIG1L, LITAF, ANKRD54, ACTA2, NIP7, TLR6, GTPBP3, HSCB, MTX2, TEX19, DMKN, KCTD19, STK3, ENTPD1, CFAP68, ZNF251,
GABPA, ZNF490, DRG2, USP39, LMLN, JOSD2, CREBZF, PIGC, PSMG4, ATAD2, CDCA3, ANKRD13B, HGF, MT1E, SEL1L3, GLIPR2, TRAIP, ACAT2, ATE1, TMEM170A, CPZ, CDADC1, CPVL, PIK3R5, KLK3,
CRLF1, STEAP2, NMU, ZNF33A, MYO1F, FBXO48, SLC38A12, SMIM15, MARCHF4, FOXE1, EEF2KMT, CMPK1, MAX, GTPBP4, ATP5F1B, BRCA1, MS4A1, MGAT2, TSN, TYW2, CELF6, SELENOO, SLC22A31, LOC102724428, CHAMP1,
C3orf38, UBA52, MRPL9, BET1L, RPS15, TECR, SEC22C, CEP63, MLX, B3GNT3, TRIM4, ZNF496, YARS2, HBD, BLOC1S3, ACSL3, CTBP2, AHCYL1, MSH5, TAB2, DIPK2A, SPMAP1, TMEM123, VSIG10, HPRT1,
SORBS3, MT2A, EME1, ZNF217, CCDC69, SNPH, PTCD1, ABRAXAS2, IGBP1, CCNJL, OXR1, RPS9, PRPS2, PDPK1, ERVK3-1, CHRM4, C16orf46, MSI1, TIMM23, EIF1B, IAPP, H2AZ1, TCIM, SLC66A2, GPR15,
RPL28, ITGA3, UPRT, MOB3C, CMTM7, LARS1, CCNDBP1, GALNTL6, TMEM9B, MARVELD1, TXNL4B, ZNF738, FXN, SSX3, CACNA1G, SUMO3, GNA11, TLX3, GLB1, SPESP1, IPO11, POR, MGST1, RPL39, GDF15,
ADGRE1, KRCC1, NEU3, ZNF219, PCK2, SERINC2, UROD, ARSD, DUSP22, KDELR2, XPNPEP2, SLC22A4, RPL15, LSM7, FERRY3, MGAM2, ZNF33B, RAB11FIP5, METAP1D, ZNF318, FANCE, NHLRC1, B4GALNT4, TMBIM6, KCNH5,
MMP24OS, VWA7, BRI3, SLU7, POLD3, OSTM1, SLC29A3, WNT16, CPT2, KCTD2, GFER, KIAA1328, PTMA, RAB2B, GIMAP2, ZNF692, HINT1, PAX9, SLC9A8, MAPK11, SLAMF1, CD226, CLDN4, SIGLEC1, POLDIP3,
SCARB1, NPC1L1, SSR1, MITD1, DDX56, SCAND3, BBS4, RUNDC1, ZNF85, CWC27, KEAP1, OGFOD1, SPATC1, CDC42, ENOX1, HOXA5, SNAPIN, FAAP20, RPL35A, BTN2A1, ZNF211, DTYMK, MTRNR2L6, ZBTB17, INTS13,
DSCC1, RAB11A, UBE2E2, ZNF581, MRPL18, BNIP1, FOXP3, PRSS3, OR5B12, PARP16, BICDL1, VGLL4, EIF2B2, DAB2, NDUFB2, CLTA, HOXA10, SLC71A3P, GNL3L, GPANK1, OXNAD1, TRIP6, DLGAP5, MAPKAPK3, CIDEB,
ZSWIM9, MZT2A, LMNB2, ZBTB38, HOXD8, TMEM38B, PER1, ZNF17, KIF23, EMG1, SGPL1, DGCR8, NR1H3, ULBP2, SZRD1, TMEM223, HOXA6, FIRRM, KIAA0040, ZNF772, DCAF8, ALKBH1, CSRP1, DRAM1, FKRP,
BLACAT1, PRR3, PLGRKT, TAGLN2, KCNG1, KLK2, BCLAF3, DNHD1, PEAR1, ATP5F1C, IL15, NDEL1, CIRBP, TACR2, TGFB2, GFUS, MRPL43, CLDN11, ANKRD46, TRA2A, INHBA, OXCT1, ZNF347, DPH6, EXOG,
PDP1, ZNF445, CGAS, INTS11, GRAMD2A, FKBP1A, ADPRM, PRCC, RPLP2, CD38, TRIM65, TCEANC2, HOXA9, MDFI, LPL, LCK, TUBB6, GTF2H2, RNFT2, RPS11, IKZF1, RPL30, EID2, IQCH, KLF16,
FAM222A, HELB, M1AP, SIDT2, PARP11, BLNK, KCTD6, CERT1, CKS2, SLC35B3, KLC2, AZI2, LZTR1, DRD4, LEFTY1, C22orf46P, PIH1D1, GSTP1, MREG, HLA-DQA1, MRPL19, CREBL2, MYBBP1A, IARS2, LDLRAP1,
UTP4, ZNF549, MANSC1, FLYWCH1, SRI, FIGN, RWDD1, PARPBP, GALNT3, PIGF, GNG2, CDAN1, FOXA3, AMMECR1, PWP1, PIGT, ZNF627, ZNF678, FCGRT, DKC1, INCENP, MRPS7, MYBPC3, TMEM151B, C14orf119,
RENBP, VSIG10L, SFXN3, CTNNA1, TNFRSF10D, TERF2, MRPS22, ATP6V1E1, RSU1, RPL10, MRPL11, CLIC1, XTBD1, NSMCE1, MVB12A, SH2B1, CNIH4, TMEM70, REC8, CLDN16, SP140, ZNF561, ZNF101, TJP2, NOB1,
CILK1, CCDC61, MAFK, NCBP2, ARMC1, PES1, KCNN3, SPSB3, NGRN, SPINT2, YRDC, FANCC, RHBDD2, PPARA, H4C8, AL157392.5, ZNF780A, CD84, RELB, AHRR, R3HCC1, EEF1B2, KRTCAP2, DBNL, C3orf52,
KLHL12, ATP8B3, GALNT14, ENDOV, PRKAR1A, LDHB, DSC2, CFAP107, LRRC52, CDK5RAP2, SLC38A10, STARD5, SLC25A17, DIMT1, LIN28A, TAGAP, QPRT, ZNF343, PITX1, RPAIN, CCDC88C, BACH1, NELFA, AREL1, ANAPC5,
ACP3, C13orf46, TGFBI, ZNF254, LPAR3, MYPN, NAA20, TRIB3, ATOSA, SFN, TPGS2, HPS6, TPM2, TMEM64, YBX2, DNASE1, ADPGK, C4orf46, RPS4X, PTAFR, SDR42E1, RPL32, RAPH1, ZNF451, UNC5CL,
DAD1, CHRNA10, ERFL, SLC4A11, CEPT1, EVA1B, ARMH4, KPNA2, SAMD9, DNASE2, SEC31B, WDR74, HAS1, CENPH, ZNF221, XRCC3, ZNF28, RPRD1B, LHFPL5, SGSH, FAHD1, POU6F1, C19orf44, SPAG1, BLOC1S1,
NUDT18, RPL22, MAP2K1, PLCXD2, GJB5, IGF2, KRTDAP, AKR1A1, ISOC1, NECAB3, BSCL2, BLCAP, FBXL15, GAL, MTFR2, GSTM4, MRPL10, COX7A2L, H2AC17, SNX33, TRIM47, MICOS13, PLEKHG4, NCSTN, DNASE1L1,
OSBPL7, ZNF449, PSMA3, MKI67, NTPCR, ERCC2, ADORA2A, PIMREG, ADPRH, TJP3, RNF43, NUDT4, CYP4F11, TACSTD2, AOC1, KLC1, ACTR10, OTUB2, GSTO1, GNAL, HLA-DRA, EVL, PRSS12, PRDM10, ZNF852,
PCOLCE2, MGARP, KTI12, CUTA, PFDN2, UPK3BL1, CLEC2D, ARPC5L, MC1R, CLDN15, HRK, ZNF730, APTX, PARP10, SPIN3, THSD4, GOLGA8B, CHM, IDH3A, ATP5MC3, KMT2E, GPAM, TRPM4, TMEM62, GAS1,
ZNF174, TTC39C, FCGR2B, FOXN4, STAMBPL1, DDX27, ARFGAP2, RAG1, SSH3, AZIN1, CHMP6, CENPQ, SLC35F2, SRSF6, ECSIT, PAFAH1B2, MTARC2, NOP16, GRIK2, MUC5B, P2RY6, HNRNPM, RPA2, NKX3-1, PDE4D,
DACT3, SLC29A2, GATM, OSGIN1, CA13, DDO, GINS4, OAZ1, MYLIP, PMM2, PLCL2, NLE1, ZNF529, SRRM3, PROSER2, NKX6-1, PPP1R3A, SMARCA1, TAFAZZIN, C6orf89, TSPO2, GINS3, ANXA4, SYS1, MRPL51,
GJB7, UCHL3, AQP3, APOL2, B3GNT2, DOC2B, PIK3C2A, EDNRB, SAT2, ENSG00000251537, CHMP5, SFXN5, UPP1, MCAM, LILRB1, CARMIL2, STAT1, HOMER2, SNAP29, DYNLT1, NUBP2, GPRASP2, TXNDC12, KLHL23, GJB2,
TGS1, MINDY4, POLR2H, ZNF197, MCPH1, CWC15, TSLIG3B, ZBTB48, ACP2, RNF139, PTPN6, BET1, CASZ1, TMCO1, SIGMAR1, PNKD, VMA22, PPL, PRR14, CXCR4, TPD52, ENSG00000255730, MAGEA6, SASH3, CRELD2,
DDIAS, HCN4, SMAD9, RPP30, CMBL, CD274, RBM34, CDC42EP3, COPS5, VDR, GLMP, LRRC8C, ARF5, BLOC1S6, LTBP2, TRIM39-RPP21, TALDO1, NDUFA12, ZNF83, CHRNA5, DNAH1, CMTR2, LARGE2, DUS3L, REXO4,
FRMD4B, ZNF680, CDC25C, ZNF430, CSNK1G2, ZNF714, ABHD8, EREG, AOC3, IGFBP4, HTRA4, GNPDA2, POU2F2, PITPNB, SAP25, PRPS1, PRPF4, ZNF626, ULBP3, TAS2R5, SLC25A4, UBL4A, ZBTB25, PIP4P1, JUP,
NUP42, AKAP9, AMH, TIGAR, ZNF675, EIF5AL1, GAB3, CKAP4, ARHGEF2, ADAMTS20, PGAM5, LTA, STMP1, MX2, ARMC5, ZNF81, WDR41, STK11, USP6, URGCP, BRD7, NIT1, MTRNR2L8, PRDX3, DESI1,
OAS1, MRM1, ZNF429, CHPF2, TSC22D3, GLRX5, BMI1, ZNF22, IL10, TMEM125, MYBPH, FBXL6, ARHGEF6, IRX4, LDHA, TMEM222, CEP83, POLR2M, HSD17B1, S1PR2, RNF38, DENND2D, PRKCH, LHX6, PISD,
ZNF3, SLC7A7, NAA80, RPL27A, ODAPH, GJB4, MANBAL, TRIM14, TMCO4, ZNF706, BTLA, GALE, BCAP31, CDC14A, RCE1, TTC31, PRXL2B, KDELR3, PCBP1, MRE11, WDR70, PPP1R35, RABIF, GOLPH3L, MCM9,
MFSD12, MST1R, TP73, CHRND, RBM46, LTBP1, B3GALT5, JAG2, CCDC174, ANO2, BUD13, ANXA2, WDR36, PSME1, TBL2, H3C8, DUT, AHR, ZNF180, SDF2, ALDH1B1, DOK1, MXD4, GLI1, SLX4IP,
TSPAN3, MTMR1, OTUD4, EEIG2, MXD1, AEBP2, GPR183, CDC37, PNPLA8, ZFP69B, TSC22D4, SNCG, APLN, ZNF473, KCTD7, MPHOSPH10, ZNF75D, NIPAL1, RAP1GAP2, ANKS6, KLHL28, ZBTB40, MTHFD2L, CDH3, INAFM2,
JPT1, PUSL1, PCED1B, RND3, TOMM5, TMPRSS2, ANKRD10, NACA, LYPLA2, PALS2, HSBP1, ZNF746, SLC48A1, KCND1, ACTN3, ZNF862, VCF1, KLHL8, CACNA2D4, MBIP, ADM2, GALT, TINF2, PIWIL1, DNAJB4,
ZNF551, C1orf174, SMUG1, KCNC4, SYVN1, MYO1G, LRATD1, FASTK, SQSTM1, SSBP4, SAMSN1, RBM7, HTR1D, ZNF525, CFAP184, DGUOK, BDNF, HPS4, ZNF595, RPL19, TMEM201, CIAO2B, PYCR1, GATAD1, EID1,
ANAPC7, ZNF547, USP30, CCDC28B, ZNF266, RPP25L, GABRQ, CRAT, PXMP2, NUP50, WDR45, PTPRS, OAZ3, PLCB2, OR51B4, GTF2E1, PLPBP, ABCB6, C1QL1, INTS12, REM2, PARP15, ENY2, CBX7, PPM1J,
ZNF425, IL17RB, PIK3CD, TMEM79, MAGEA10, RPL3, SYNJ2, HEMK2, ATAD3B, ECHDC2, LENEP, ZNF91, RFLNB, THAP10, LDOC1, PGF, RPS25, KMT5A, APOBEC3A, GCH1, QRSL1, KRT6B, TAF1C, TP53I11, BTN3A2,
PELP1, JMJD8, TAF9, BKGD, LAG3, ATG16L1, IL33R, MRPS18A, ABHD5, BCR, SRSF5, ID3, XYLT2, GRIP1, HOXC6, PRTFDC1, ST6GALNAC4, ELMO2, HCFC1R1, CEP41, HLA-DMA, RCSD1, TSPAN1, DNAJC8, IKZF4,
ZFP62, TERT, TMEM94, DPF1, MICOS10, TMEM74, ERP44, MRRF, PDCL, THAP6, GULP1, DRG1, ALG2, PSMD5, RPF1, USP20, POLK, KLK4, METTL9, EMC3, CASP8, H2BC11, RYR3, MSMP, PCBP4,
AMPD3, BNIP2, NAPRT, UQCRFS1, DCAF5, CSNK2A2, KLF17

Targets supported by PAR-CLIP, qCLASH (50):
- RBMS3 (RNA binding motif single stranded interacting protein 3)
- CCNO (cyclin O)
- PML (PML nuclear body scaffold)
- NDUFA10 (NADH:ubiquinone oxidoreductase subunit A10)
- DCTN2 (dynactin subunit 2)
- OR5B21 (olfactory receptor family 5 subfamily B member 21)
- ZNF92 (zinc finger protein 92)
- STK4 (serine/threonine kinase 4)
- MGME1 (mitochondrial genome maintenance exonuclease 1)
- ARL2 (ARF like GTPase 2)
- RAB13 (RAB13, member RAS oncogene family)
- CNN2 (calponin 2)
- EEF1G (eukaryotic translation elongation factor 1 gamma)
- UBE2Z (ubiquitin conjugating enzyme E2 Z)
- RPS2 (ribosomal protein S2)
- ZNF503 (zinc finger protein 503)
- MED17 (mediator complex subunit 17)
- POLL (DNA polymerase lambda)
- NDUFA11 (NADH:ubiquinone oxidoreductase subunit A11)
- TBC1D2 (TBC1 domain family member 2)
- CAPNS1 (calpain small subunit 1)
- BIRC5 (baculoviral IAP repeat containing 5)
- SRP14 (signal recognition particle 14)
- ZNF778 (zinc finger protein 778)
- TSEN34 (tRNA splicing endonuclease subunit 34)
- KRT81 (keratin 81)
- YTHDC1 (YTH N6-methyladenosine RNA binding protein C1)
- FRAT2 (FRAT regulator of Wnt signaling pathway 2)
- ZWINT (ZW10 interacting kinetochore protein)
- CAPZA1 (capping actin protein of muscle Z-line subunit alpha 1)
- GNAI3 (G protein subunit alpha i3)
- HSPA9 (heat shock protein family A (Hsp70) member 9)
- DDIT4 (DNA damage inducible transcript 4)
- TUBA1B (tubulin alpha 1b)
- SLC1A1 (solute carrier family 1 member 1)
- HEXIM1 (HEXIM P-TEFb complex subunit 1)
- HMGB2 (high mobility group box 2)
- PHLDA1 (pleckstrin homology like domain family A member 1)
- CCT7 (chaperonin containing TCP1 subunit 7)
- LIN7A (lin-7 cell polarity scaffold A)
- FAM193A (family with sequence similarity 193 member A)
- EPDR1 (ependymin related 1)
- ISY1-RAB43 (ISY1-RAB43 readthrough)
- ENSG00000258881
- ANKRD33B (ankyrin repeat domain 33B)
- TSR2 (TSR2 ribosome maturation factor)
- SNX3 (sorting nexin 3)
- CTSC (cathepsin C)
- LTBP4 (latent transforming growth factor beta binding protein 4)
- TXLNA (taxilin alpha)

Targets supported by qCLASH (45):
- AC132217.2
- ADAMTS3 (ADAM metallopeptidase with thrombospondin type 1 motif 3)
- ADAP2 (ArfGAP with dual PH domains 2)
- AFG1L (AFG1 like ATPase)
- ALDH3A2 (aldehyde dehydrogenase 3 family member A2)
- ARL4C (ARF like GTPase 4C)
- ATP5F1E (ATP synthase F1 subunit epsilon)
- BTBD1 (BTB domain containing 1)
- CWF19L2 (CWF19 like cell cycle control factor 2)
- DDX41 (DEAD-box helicase 41)
- DENND10 (DENN domain containing 10)
- DNAJC4 (DnaJ heat shock protein family (Hsp40) member C4)
- ENSG00000289517
- ENSG00000290263
- FTH1 (ferritin heavy chain 1)
- GSG1 (germ cell associated 1)
- HAUS8 (HAUS augmin like complex subunit 8)
- HNF1B (HNF1 homeobox B)
- IGFBP3 (insulin like growth factor binding protein 3)
- KIF13A (kinesin family member 13A)
- LYZ (lysozyme)
- METTL24 (methyltransferase like 24)
- MYDGF (myeloid derived growth factor)
- PRPS1L1 (phosphoribosyl pyrophosphate synthetase 1 like 1)
- PSMC1 (proteasome 26S subunit, ATPase 1)
- PSMC5 (proteasome 26S subunit, ATPase 5)
- QRFPR (pyroglutamylated RFamide peptide receptor)
- RGPD5 (RANBP2 like and GRIP domain containing 5)
- RGPD6 (RANBP2 like and GRIP domain containing 6)
- RPL23A (ribosomal protein L23a)
- RPL41 (ribosomal protein L41)
- RPLP1 (ribosomal protein lateral stalk subunit P1)
- RPS16 (ribosomal protein S16)
- SLC2A4RG (SLC2A4 regulator)
- SOWAHB (sosondowah ankyrin repeat domain family member B)
- SPEF2 (sperm flagellar and cilia associated 2)
- SSR3 (signal sequence receptor subunit 3)
- TARDBP (TAR DNA binding protein)
- TBC1D8B (TBC1 domain family member 8B)
- TDG (thymine DNA glycosylase)
- TMSB4X (thymosin beta 4 X-linked)
- TSPEAR (thrombospondin type laminin G domain and EAR repeats)
- TUBA4B (tubulin alpha 4b)
- WNT7B (Wnt family member 7B)
- ZNF608 (zinc finger protein 608)

microRNA: hsa-let-7i-5p
